GO term: GTPase binding
Species: Homo sapiens
Database: Gene Ontology annotations
Description: Binding to a GTPase, any enzyme that catalyzes the hydrolysis of GTP.
Identifier: GO:0051020
Parent terms: is a enzyme binding
Child terms with annotated genes: small GTPase binding (289)
Aspect: molecular function
Evidence codes: IBA biological aspect of ancestor; IEA electronic annotation; IPI physical interaction

Genes annotated directly (30):
- MARCHF5 (membrane associated ring-CH-type finger 5): enables, IPI with MFN2 PMID:16936636
- SPTBN1 (spectrin beta, non-erythrocytic 1): enables, IPI with GBP1 PMID:24337748
- FNBP1L (formin binding protein 1 like): enables, IPI with CDC42 PMID:19798448
- STOML2 (stomatin like 2): enables, IPI with GBP1 PMID:24337748
- LAMTOR1 (late endosomal/lysosomal adaptor, MAPK and MTOR activator 1): enables, IPI with RRAGB, RRAGC PMID:22424946; IPI with RRAGB, RRAGD PMID:22424946
- ATG16L1 (autophagy related 16 like 1): enables, IPI with IRGM (part of defense response to Gram-negative bacterium) PMID:25891078
- IARS1 (isoleucyl-tRNA synthetase 1): enables, IPI with GBP1 PMID:24337748
- AMBRA1 (autophagy and beclin 1 regulator 1): enables, IPI with IRGM PMID:25891078
- FLNA (filamin A): enables, IPI with RALA PMID:16291724
- AIMP1 (aminoacyl tRNA synthetase complex interacting multifunctional protein 1): enables, IPI with GBP1 PMID:24337748
- EPRS1 (glutamyl-prolyl-tRNA synthetase 1): enables, IPI with GBP1 PMID:24337748
- GOLGA4 (golgin A4): enables, IPI with ARL1 PMID:14580338
- RASA1 (RAS p21 protein activator 1): enables, IPI with HRAS PMID:2122974
- RADIL (Rap associating with DIL domain): enables, IBA
- RRAGC (Ras related GTP binding C): enables, IPI with RRAGB PMID:22424946; IEA
- HSP90AA1 (heat shock protein 90 alpha family class A member 1): enables, IPI with GBP1 PMID:24337748
- GNB1 (G protein subunit beta 1): enables, IPI with RASD2 PMID:19255495
- ARHGAP19 (Rho GTPase activating protein 19): enables, IPI with RHOA PMID:24259668
- BNIP3 (BCL2 interacting protein 3): enables, IPI with OPA1 PMID:20436456
- RRAGB (Ras related GTP binding B): enables, IPI with RRAGC PMID:22424946; IPI with RRAGD PMID:22424946
- RASIP1 (Ras interacting protein 1): enables, IPI with RAP1B PMID:26780829; IBA
- RRAGD (Ras related GTP binding D): enables, IPI with RRAGB PMID:22424946; IEA
- LCP1 (lymphocyte cytosolic protein 1): enables, IPI with GBP1 PMID:24337748
- YBX1 (Y-box binding protein 1): enables, IPI with GBP1 PMID:24337748
- ULK1 (unc-51 like autophagy activating kinase 1): enables, IPI with IRGM (part of defense response to Gram-negative bacterium) PMID:25891078
- ENO1 (enolase 1): enables, IPI with GBP1 PMID:24337748
- GNB3 (G protein subunit beta 3): enables, IPI with RASD2 PMID:19255495
- GNB2 (G protein subunit beta 2): enables, IPI with RASD2 PMID:19255495
- BECN1 (beclin 1): enables, IPI with IRGM PMID:25891078
- ATG14 (autophagy related 14): enables, IPI with IRGM PMID:25891078

Genes annotated directly: enables, IEA (7):
RABAC1, BIN1, PREB, POU4F1, CLTA, NME4, RAB3IP

Further genes annotated to more specific terms (286):
ALS2CL, FMNL3, PKN1, DEPDC5, CSE1L, MAPKAP1, RANGAP1, VPS39, NOXA1, SYTL4, ARFIP2, RIN3, BIRC5, RBSN, RAP1GAP, HPS6, AP3M1, ITPKA, MAP3K11, DIAPH2, EVI5, DAPK3, USP6NL, GCC2, LRRK2,
DIAPH1, RAB8A, FGD6, NCF2, TAMALIN, RPTOR, RAB11FIP2, IPO5, DOCK7, FARP1, RANBP10, CIMAP3, FGD1, OCRL, C9orf72, AKAP13, CDC42EP3, DOCK2, ABI2, EHBP1, GDI2, CHM, PICALM, GOLGA5, RABGAP1,
RTKN, SRGAP2, DOCK1, XPO7, RNF152, IPO9, GCC1, MYO1C, DVL1, MLPH, FGD4, RIC1, BICD2, EHD1, ODF2, DVL3, DENND10P1, RAB11FIP1, UNC13D, SORL1, SOD1, RGPD8, EXOC2, PEX5, RPH3AL,
RHOBTB3, DRC4, TNFAIP1, GGA1, RABGEF1, GIT2, DENND10, SIKE1, DIAPH3, CDC42EP1, RIN2, WAS, DGKI, TBC1D21, YIPF2, BRK1, RILPL2, DOCK5, MTSS2, MYO9B, RABGAP1L, RIMS1, RIMS3, TSC2, XPO6,
GGA2, NOX1, TNPO2, UNC13B, EXOC5, NCKAP1, CDC42SE1, XPO5, CYRIA, FMNL1, TNPO1, MYO5A, DOCK10, TBC1D30, IPO4, DENND5B, RABGGTA, CCDC186, EVI5L, ERRFI1, RAPGEF4, DMXL2, PKN2, GDI1, GIT1,
TBC1D13, DENND1B, NUTF2, ADCYAP1R1, ROCK2, SYTL1, EXPH5, CORO1C, EHBP1L1, WASF1, RANBP1, YBX3, DOCK11, XPO1, ANKRD27, C15orf62, RIN1, SH3BP4, BICD1, RANGRF, RAB11FIP4, HPS4, RILP, ROCK1, LSM2,
PFN1, RAB3GAP1, NDRG1, PPP6R1, NPC1L1, RANBP9, MAP2K1, SGSM3, MICALL2, XPO4, USP33, ALS2, GAPVD1, CHML, RILPL1, WHAMM, BICDL2, RANBP3, PLEKHG1, SRGAP1, MYCBP2, DOCK3, KIF3A, PKN3, RAB3GAP2,
RABGGTB, RASGRP3, MYRIP, MICAL1, RAP1A, FGD2, IQGAP1, BICDL1, GRIA1, FMNL2, SYTL3, RIMS2, VPS9D1, PLEKHG2, ERC1, ABCA1, PAK1, RCC1, LZTR1, RANBP17, MYO5B, IPO7, GARRE1, SPHK2, RIMS4,
TMEM127, DVL2, FGD5, SGSM2, EPS8, RINL, PLCE1, AFDN, MTMR7, IQGAP3, PRKCH, CAV1, ANKFY1, ECT2, GGA3, CYRIB, TBC1D7, STRN3, SYTL2, RANBP2, RGL3, TRIP11, TNPO3, HACE1, DENND5A,
IPO8, IPO11, MICALL1, RAB11FIP3, DOCK4, XPOT, CDC42EP5, PDE6D, RPH3A, ARHGAP44, IFT20, CDKL5, CDC42EP4, RNF41, ARHGDIB, RHOH, CYFIP2, ATP6AP1, RGP1, NGFR, DAAM1, ARHGAP1, KPNB1, IPO13, STRIP1,
RASSF1, TBC1D20, TRIOBP, INF2, DAAM2, PLEKHG3, AP1G1, CDC42SE2, ARHGEF2, RALBP1, RAB11FIP5, RAB29, PIH1D2, CYFIP1, IQGAP2, PARD6A, ACAP2, SYTL5, PEX5L, FGD3, RUSC2, RAB34, DNM1L, EXOC8, WDR44,
KNTC1, RCC2, SGSM1, PAK2, ARHGEF16, KIF3B, NXT1, YIPF1, CIB1, RAPGEF6, CDC42EP2
